GO term: GTPase complex
Species: Gallus gallus
Database: Gene Ontology annotations
Description: A protein complex which is capable of GTPase activity.
Identifier: GO:1905360
Parent terms: is a catalytic complex
Child terms with annotated genes: heterotrimeric G-protein complex (28); Gtr1-Gtr2 GTPase complex (1)
Aspect: cellular component
Evidence codes: IEA electronic annotation

Genes annotated directly (2):
- HRAS (HRas proto-oncogene, GTPase): part of, IEA
- RAB3GAP2 (RAB3 GTPase activating non-catalytic protein subunit 2): part of, IEA

Further genes annotated to more specific terms (29):
- GNA11 (G protein subunit alpha 11)
- GNA12 (G protein subunit alpha 12)
- GNA13 (G protein subunit alpha 13)
- GNA14 (G protein subunit alpha 14)
- GNAI1 (G protein subunit alpha i1)
- GNAI2 (G protein subunit alpha i2)
- GNAI3 (G protein subunit alpha i3)
- GNAL (G protein subunit alpha L)
- GNAO1 (G protein subunit alpha o1)
- GNAQ (G protein subunit alpha q)
- GNAS (GNAS complex locus)
- GNAT1 (G protein subunit alpha transducin 1)
- GNAT2 (G protein subunit alpha transducin 2)
- GNAT3 (G protein subunit alpha transducin 3)
- GNAZ (G protein subunit alpha z)
- GNB1 (G protein subunit beta 1)
- GNB3 (G protein subunit beta 3)
- GNB4 (G protein subunit beta 4)
- GNB5 (G protein subunit beta 5)
- GNG10 (G protein subunit gamma 10)
- GNG11 (G protein subunit gamma 11)
- GNG12 (G protein subunit gamma 12)
- GNG13 (G protein subunit gamma 13)
- GNG2 (G protein subunit gamma 2)
- GNG4 (G protein subunit gamma 4)
- GNG5 (G protein subunit gamma 5)
- GNG7 (G protein subunit gamma 7)
- GNGT2 (G protein subunit gamma transducin 2)
- RRAGD (Ras-related GTP binding D)
